# EGR2 (early growth response 2)

Organism: Homo sapiens
Source: ChEA3 tissue library, other lower GI
Content: genes co-expressed with the factor in samples of this tissue

Co-expressed genes (300):
EGR3, HAS1, CMA1, FGF16, NR4A3, NFATC1, KLF2, RTP5, CCN1, CTSG, MAS1LP1, GALR2, EBF2, RNF122, WNT9A, RPL6P5, DPT, TPSAB1, HSPB8, RTL3, NR4A1, NTM, HDC, C11orf96, PLXNB3,
CXCL2, MAP3K14, TNXB, ATF3, MMP23A, CSF1, LMNA, ITIH5, TDRD10, RP11-438L7.3, CSRNP1, NTSR1, GPR17, RBPMS2, PLEKHG4, PI16, PER1, SLC8A2, HES4, OR2B11, TPPP, EMP1, KDM6B, FOSB, ADCYAP1,
FOSL1, RCAN1, BOC, GAS7, TNFAIP6, HMCN2, GEM, IQCJ-SCHIP1, ADAMTS16, ITPKB, PDLIM3, CH507-42P11.8, CNGA3, RP11-64B16.2, CCN2, SMYD1, AC234582.2, TRIB1, MMP23B, PLIN4, C1QTNF3, BHLHE40, PRIMA1, MAS1L, KCNA1,
JDP2, NPTX1, AC255361.1, KCNQ4, MMP19, MEOX1, ACKR3, PCP4L1, ZFP36, DUSP8, AOC3, SACK1D, THBS4, JUND, TNXA, HSPB1P1, RP11-402P6.13, CRY2, TAMALIN, DUSP1, CPA3, MAP3K8, CCL4L2, HOXC8, PTGIS,
CD34, SPEM2, EGR1, CCL2, CDH23, COL6A2, JUNB, MFAP5, MAFK, SPRR2F, DNAJB5, TSPAN18, TP53INP2, CCDC80, NFKBIA, DPYSL3, RP11-96J15.1, POSTN, RHOB, ICAM1, NPAS4, PKD1P1, CEBPD, BDKRB1, CASQ2,
SOCS3, ANGPTL2, HMX1, IL4R, SIGLEC1, SOD3, SGCE, NPIPA3, RP11-761N21.2, TNFAIP3, ASB2, CSRP1, SPEG, PODN, CCL4, RP11-309L24.6, PDGFB, PSD, CACNA1C, COL5A3, TSPAN2, CAVIN1, SLC29A1, ATP1A2, C7,
CHRM2, DUSP5, AC010492.4, APOLD1, ADAMTS14, TAGLN, LIMS2, COL8A2, KLF4, PIM1, MRGPRD, MYH11, ITGA7, PLN, HBEGF, RPL7P55, LILRB5, DES, BTG2, CXCL3, ZNF331, NFKBID, MIDEAS, PGM5, HOXC6,
NFASC, WNT10B, SERPINE1, PXDC1, MAFF, EHBP1L1, NIPAL4, GOLGA6L11P, ELN, CES5A, HNRNPA1P63, NR4A2, CYB5D1, SMPX, NLRP1, DNM1P28, TUBB2A, NGFR, CNN1, FILIP1L, MYADM, IRF2BPL, PDZRN4, CEBPB, USP9YP2,
JAM2, FOLR2, SRF, PDE1B, CACNA1H, MCAM, FGFR1, TNFRSF12A, GALNT16, PPP1R15A, RPL30P4, THBS3, MEF2D, DCLK1, NFKB2, PLXDC1, MN1, MIB2, RGMA, IRF1, TUBB6, LOXL1, METRNL, BCL3, RPL36AP51,
MIDN, PDGFRL, CPXM2, MAPK4, PTGS2, TSPAN11, CDH5, MYL9, RP11-402P6.12, KLF10, CCDC69, TMEM278, JAM3, IRGC, KCNH2, PDLIM7, DMPK, GIPC3, PDZD4, CCDC9B, RP11-958N24.2, NRROS, PIM3, TLNRD1, GPIHBP1,
CBARP, TBC1D3K, GRIN2D, CLEC2L, GSN, WNT11, MAP7D1, DAAM2, HDAC4, RGS8, CBX7, CTHRC1, NWD2, CTB-158E9.2, ADCY5, SLIT2, TNS1, CCL8, SVIL, CSPG4, AMOTL2, KLHL29, RNF112, NIBAN1, SLITRK3,
IGSF9B, TPM2, CDON, ARC, CAV1, CAMK1D, TMIE, FHL1, AGTR1, TBX1, SMTN, CSF1R, MMP28, LYVE1, MSRB3, IL11RA, PPP1R12C, LRRN2, PKD1, RHOJ, ANGPTL1, RP11-834C11.12, CCL3, SH2B3, NRP2
